# hsa-miR-636

Organism: Homo sapiens
Source: Harmonizome dataset TargetScan Predicted Conserved microRNA Targets
Set type: microRNA
Association: target gene-microRNA associations predicted using conserved miRNA seed sequences
Measurement: association by computational motif search

microRNA 636. microRNAs (miRNAs) are short (20-24 nt) non-coding RNAs that are involved in post-transcriptional regulation of gene expression in multicellular organisms by affecting both the stability and translation of mRNAs. miRNAs are transcribed by RNA polymerase II as part of capped and polyadenylated primary transcripts (pri-miRNAs) that can be either protein-coding or non-coding. The primary transcript is cleaved by the Drosha ribonuclease III enzyme to produce an approximately 70-nt stem-loop precursor miRNA (pre-miRNA), which is further cleaved by the cytoplasmic Dicer ribonuclease to generate the mature miRNA and antisense miRNA star (miRNA*) products. The mature miRNA is incorporated into a RNA-induced silencing complex (RISC), which recognizes target mRNAs through imperfect base pairing with the miRNA and most commonly results in translational inhibition or destabilization of the target mRNA. The RefSeq represents the predicted microRNA stem-loop. [provided by RefSeq, Sep 2009] (NCBI Entrez Gene Database, 693221)

Genes (654):
ANKRD44, TMEM44, PIGH, RTN3, EPHA7, NPY1R, RIMS3, KCNH1, DOCK9, PROC, HTRA3, UBE2E2, ACTN1, RNF139, ADCY9, SENP1, SNF8, PHC3, C6orf120, ACSL1, CETN2, CDC42SE2, PUM1, RAB6A, KIRREL3,
SLC16A14, CDH8, TOB1, MBNL2, TMEM178A, ITSN1, FCHO2, TCF20, TPD52, ARK2C, HAPLN1, GRIK2, NEURL4, SOX5, SOCS3, GLCE, GRIP1, MECP2, ARID4B, TBX15, TRMT13, SSR3, RPS6KA2, GALNT1, VSIG10,
LDOC1, EPB41L1, LIFR, RPS6KA3, SEMA4A, ARF6, AMER2, VOPP1, MARCHF4, RAB33B, C9orf78, USP12, KCTD16, ARF1, CBX7, SYS1, DNAJB6, HNRNPA1L2, NRN1, HNRNPA1, ABCG4, TGFBR2, YWHAB, HOXA10, AKIRIN1,
TRIM9, RANBP10, QRICH1, SFRP2, LRCH1, VGLL3, ITM2C, ONECUT2, DUSP26, PCGF2, UNK, AP4E1, MKNK2, HECTD2, CBL, JADE2, EMX2, PAG1, DBNDD1, FBXO30, EBF3, RAP1A, SPECC1L, SHTN1, FBXO40,
RBMS2, NR1D2, AGAP1, YWHAZ, NR2C1, ZNF605, PDE12, SV2B, SIK1, FRYL, HP1BP3, CROT, P2RX4, EPOP, FAM222A, MYO1D, IRF9, ATP2B4, LCOR, RAPGEFL1, MED13, TRAF5, YTHDF3, ISLR2, PKN2,
BCLAF3, LYSMD3, CALU, SLC6A1, TMEM68, KCNE1, RGS20, KCNMA1, CELSR2, PIEZO2, SAMTOR, MTMR12, DHTKD1, ASPNAT, AP3M1, PRKCE, IRAG1, SH3GL1, HIF1AN, ABCA1, TMEM25, MAP3K20, HS6ST3, MAP2K4, RELN,
PLCL2, TNC, MRGBP, STX11, ZFYVE26, ANKS1B, FRMD4A, SHMT1, PLD5, MOSPD1, STAM2, FBXO41, HOXD10, USP34, SNTB2, MINAR1, SRGAP2, AP2A1, SNX4, FGF12, RICTOR, NDRG4, YEATS4, C3orf70, FAM78A,
NRXN1, ZBTB34, STXBP1, MED17, RIC3, NMT2, MITF, USP32, SERPINI1, SYT13, GALNT13, COMMD8, KLHL29, PLXNA4, DCBLD2, LMO3, CELF4, GABRB3, RPS6KA6, XPO5, INTS6, CC2D1A, UBR3, DBN1, HIVEP1,
DYRK1A, TUB, INSYN2B, ZEB2, ADGRB3, CHST8, SFMBT1, LMLN, AGFG2, ZNF654, CPNE8, LMNB1, RNF103, DLG2, GPR45, CSMD3, SLC1A2, HS3ST2, TSHZ2, NCAN, HCFC1, ARHGEF12, TMEM163, SLCO3A1, TFAP2E,
ZDHHC8, PTPN11, ABRAXAS2, NUDT10, TBC1D8B, SOST, PEX5L, FYCO1, PIN4, AIF1L, CDCA7L, POLH, SLCO5A1, ZNF831, HS3ST3B1, DPF3, LYRM4, NOL4L, MDGA1, TSPAN9, BIRC6, TMEM9B, SRP72, RRP1B, CLCN5,
PLA2R1, KGD4, SPSB1, PPME1, TACC1, ARAF, FHOD3, POLD3, PDE7A, OBI1, SIX3, SHISA6, BIVM, TMEM150C, TSPAN3, ANK1, MYO16, SHC4, TGIF2, TRMT9B, SAMD8, MCF2, ATXN2, UBN2, VPS13C,
SOCS6, GRM1, APH1B, COA5, GAPVD1, MCC, CRIM1, B3GAT1, PSEN1, LRIG1, WNT2B, PLPPR4, RIMS1, RARA, DAAM1, SATB2, DPP6, SLC12A2, RHOBTB1, SLC35F1, GNB1, HOXB3, L3MBTL3, MYORG, SERTAD2,
ADIPOR2, RASSF5, TAC1, MYT1L, ARL3, RUNX2, KCTD9, L3MBTL4, GUCY1A2, KCNT1, SCAF11, DUSP5, PPP1R12C, ROBO2, ROBO1, DOLPP1, TRHDE, MYSM1, ZC4H2, PTPN9, RNF220, BRPF3, RIMBP2, KANSL1, PAN3,
BMI1, COMMD3-BMI1, PBX2, EXOC5, FAM3C, ST8SIA5, ZBTB11, CA2, PHAF1, SNX13, RBM47, MIER3, MDGA2, SYNGR1, AKAP19, DCUN1D1, PI4K2A, TOX3, ERRFI1, PTPRK, RET, ATAT1, TTC39C, FAM13A, RNF41,
TMEM132B, HCN4, ADARB1, BICD1, VAMP7, ZRANB1, GNG3, CRKL, MID2, SMPD3, EPS8, SMCHD1, RAP1GAP, KALRN, ACSL6, CTNND2, SOCS7, MAGI2, TXNDC5, POU2F2, ZKSCAN1, PRKG1, USP46, GRIA2, SEC14L1,
SEC61A1, SHC3, CEP85L, BAHD1, GPR137C, GPAM, RORA, PDE8B, ANKRD52, OTUD7B, COL1A1, GDE1, CLK3, KIF2A, PDSS2, INHBB, SLC35B2, ABCC4, ST8SIA4, SEMA6A, INSYN2A, PLCG1, KCNQ5, PACS2, ZMAT4,
SIAH2, PPP1CC, FLRT3, LRRC7, BPNT2, MBNL1, CCDC24, LAMP2, PIK3R1, GSKIP, PUM2, PPP2R2A, PLCB1, DNAL1, SETBP1, TPBGL, SERBP1, NFATC3, JADE1, GLIS3, LARP4B, TRARG1, PTPRT, EPHA8, SERINC5,
PTP4A1, NUP50, RAB8A, PPP1R26, RABEP1, UBQLN2, CACNB4, ZNF202, THTPA, NPAS2, NAV3, SERP1, PTPA, RAB8B, SCAI, HTR7, VAT1, FOXP2, GRIK3, MINDY2, SCN2B, PDGFRA, RCOR1, HCN3, DCX,
IPMK, TMEM151A, WDR48, OTP, FOXN4, SAMD12, DPF1, GNAI2, SSR1, RAP1GDS1, LRRFIP1, PHETA1, CALN1, SFMBT2, ZMIZ2, GSK3B, SPRED1, USP2, CCDC88A, EBF1, ATP8B4, DDX5, CASKIN1, RCC1, GET4,
OXSR1, TCF4, CENPB, TMEM33, OPCML, ZYG11B, MAPK8IP3, TSPAN5, MAFG, VASH2, GPR85, CBX5, ZDHHC2, WDR33, AK4, SLC39A1, GAB2, SASH1, BRCC3, LHFPL6, MARCKS, KLHL15, MED12L, SLC6A17, SV2A,
IKZF1, SEMA6B, CACNA1I, SCAMP5, FZD4, CELF1, ZMIZ1, SPRED2, MBD6, ANKRD40, TCF12, ARPP19, ZDHHC15, TBC1D12, GNAO1, ZNF747, BICDL1, CASK, UNC13A, GDPD5, TXLNG, MEGF9, CADM2, NHSL3, CNOT6L,
SHANK2, ANKRD13B, ZDHHC23, AFF4, TNRC6C, KIF21B, GRAMD4, JDP2, MIDEAS, CUL3, ZNF236, TANC2, RYBP, GPD1L, NACC1, EPHA5, MVB12B, DIRAS2, KIAA0513, MEF2D, KCNIP3, SLC24A4, PPP2R2C, PURB, ELMO1,
GPR153, CTTNBP2NL, NFIA, PLXNA1, LASP1, PPP1CB, FRAS1, ADGRL1, STX1B, DNAAF9, ASIC1, GAN, AGPAT3, KCNQ4, MEF2C, NOVA1, ARL5B, BEND3, DCLK1, RFFL, SNX18, SCRT2, FGD4, ZFP91, PHF20,
KLF3, BCAT1, GFPT1, DLST, SEMA5A, SOX11, FUT9, NUFIP2, FAT3, THSD7A, FOXN3, NAPEPLD, UBE2H, HIP1, GFRA1, CELF5, ELK4, SIK2, EXD2, ZNF518B, ZFX, TMTC3, WASF3, CCDC6, SGCD,
MAP3K2, RIMS4, PAX2, KLF12, FBXO28, CREBZF, DPY19L3, JMY, TMX1, TTYH3, LDLRAD4, HIC2, HLF, ADCY1, ZBTB41, CILK1, GABRB2, ZC3H12C, PALM2AKAP2, LPP, SPRY3, RUNX1T1, RLIM, RASSF2, JAKMIP3,
KCNN3, SLC5A3, USP31, MARK2, KCNQ3, KLHDC10, DCP2, ELFN2, ZNF609, CREB1, CUX1, KPNA1, PHF24, DNAJC3, CC2D1B, ARHGAP5, CTDSPL, TMEM185B, NECTIN1, ABL2, NEBL, KIAA1549, SMC1A, ABR, FRMPD4,
DOK6, SH3TC2, ARRB1, GRIP2

Link: http://www.targetscan.org/cgi-bin/targetscan/vert_70/targetscan.cgi?mirg=hsa-miR-636
